# 1,10-Phenanthroline-5,6-dione

Organism: Homo sapiens
Source: DSigDB
Evidence: PubChem bioassay activity

Targets (37):
- DRD3 (dopamine receptor D3)
- IDH1 (isocitrate dehydrogenase (NADP(+)) 1): Potency 1.0323 uM
- SENP1 (SUMO specific peptidase 1)
- NSD2 (nuclear receptor binding SET domain protein 2): AC50_uM 0.981 uM
- PRMT1 (protein arginine methyltransferase 1)
- NCOA3 (nuclear receptor coactivator 3)
- RIPK2 (receptor interacting serine/threonine kinase 2)
- NOD2 (nucleotide binding oligomerization domain containing 2)
- ATXN2 (ataxin 2): Potency 0.3981 uM
- NR2E3 (nuclear receptor subfamily 2 group E member 3)
- NR2F2 (nuclear receptor subfamily 2 group F member 2)
- CFTR (CF transmembrane conductance regulator)
- PAX8 (paired box 8): AC50_uM 3.32 uM
- PRNP (prion protein (Kanno blood group))
- SMAD3 (SMAD family member 3): Potency 1.4125 uM
- SIX1 (SIX homeobox 1)
- PLIN5 (perilipin 5)
- CASP6 (caspase 6)
- DNMT1 (DNA methyltransferase 1)
- RIN1 (Ras and Rab interactor 1): IC50 6.594 uM
- DRD2 (dopamine receptor D2)
- TDP1 (tyrosyl-DNA phosphodiesterase 1): Potency 0.0052 uM; Potency 0.0326 uM
- ABL1 (ABL proto-oncogene 1, non-receptor tyrosine kinase): IC50 6.594 uM
- NCOA2 (nuclear receptor coactivator 2)
- PLCG1 (phospholipase C gamma 1)
- TDP2 (tyrosyl-DNA phosphodiesterase 2)
- SENP8 (SUMO peptidase family member, NEDD8 specific)
- NCOA1 (nuclear receptor coactivator 1)
- COPS5 (COP9 signalosome subunit 5)
- RBBP8 (RB binding protein 8, endonuclease)
- WRN (WRN RecQ like helicase): Potency 17.7828 uM
- EPAS1 (endothelial PAS domain protein 1)
- NR5A1 (nuclear receptor subfamily 5 group A member 1)
- TNFRSF10B (TNF receptor superfamily member 10b)
- ABHD5 (abhydrolase domain containing 5, lysophosphatidic acid acyltransferase)
- IL1B (interleukin 1 beta)
- NR5A2 (nuclear receptor subfamily 5 group A member 2)
